# cytoplasmic ribonucleoprotein granule

Organism: Aspergillus nidulans FGSC A4
Source: Gene Ontology annotations
Aspect: cellular component
Evidence codes: IEA electronic annotation

A ribonucleoprotein granule located in the cytoplasm.

Genes annotated directly (1):
- ANIA_06893 (mRNA decapping enhancer EDC3): located in, IEA

Further genes annotated to more specific terms (40):
- tif1 (translation initiation factor tif1)
- ANIA_01325 (putative PAB1 binding protein (Pbp1))
- dhh1 (DExD/H-box ATP-dependent RNA helicase DHH1)
- ANIA_05962 (RNA-binding protein)
- ccr4
- LSM4
- dbp5 (ATP-dependent RNA helicase DBP5)
- nip1 (translation initiation factor eIF3 core subunit c)
- ANIA_10010 (decapping enzyme complex catalytic subunit DCP2)
- pan2
- ANIA_08853 (translation termination factor snpA)
- vts1
- ANIA_03669 (CCR4-NOT core subunit CAF40)
- ANIA_07492 (putative mRNA decapping hydrolase)
- ANIA_01055 (putative G2/M phase checkpoint control protein Sum2)
- ANIA_01288 (La domain family)
- ssdA (mRNA-binding translational repressor SSD1)
- ANIA_04585 (uncharacterized protein)
- ANIA_07480 (putative differentiation regulator (Nrd1))
- ANIA_10719 (U4/U6-U5 snRNP complex subunit LSM6)
- ANIA_01380 (methionine--tRNA ligase MES1)
- ANIA_07746 (protein dcp1)
- ded1
- ANIA_08268 (NTF2 and RRM domain protein)
- tif32 (translation initiation factor eIF3 core subunit tif32)
- ANIA_05898 (CCR4-NOT core subunit CDC36)
- ANIA_07628 (CCR4-NOT core DEDD family RNase subunit POP2)
- ANIA_04967 (putative acid phosphatase)
- LSM3
- ANIA_06060 (putative eukaryotic translation initiation factor subunit eIF-4F)
- ANIA_00767 (putative small nuclear ribonucleoprotein (LSM7))
- ANIA_08055 (putative RNA binding protein (Arp))
- ANIA_02080 (translation termination factor GTPase eRF3)
- ANIA_04965 (CCR4-NOT core subunit CDC39)
- pab1 (polyadenylate-binding protein fabM)
- ANIA_05154 (uncharacterized protein)
- ANIA_10164 (nuclear and cytoplasmic polyadenylated RNA-binding protein pub1)
- ANIA_01521 (DNA-directed RNA polymerase II subunit RPB7)
- ANIA_07474 (putative RNA binding protein Jsn1)
- ANIA_02751 (protein pat1)

Identifier: GO:0036464
Parent terms: is a ribonucleoprotein granule; part of cytoplasm
Child terms with annotated genes: P-body (24); cytoplasmic stress granule (19)
